GO term: xenobiotic export from cell
Species: Macaca mulatta
Database: Gene Ontology annotations
Description: The directed movement of a xenobiotic from a cell, into the extracellular region. A xenobiotic is a compound foreign to the organism exposed to it. It may be synthesized by another organism (like ampicilin) or it can be a synthetic chemical.
Identifier: GO:0046618
Parent terms: is a xenobiotic transport; is a transmembrane transport; is a export from cell
Child terms with annotated genes: xenobiotic detoxification by transmembrane export across the plasma membrane (6)
Aspect: biological process
Evidence codes: IEA electronic annotation

Genes annotated directly (3):
- ABCA3 (ATP binding cassette subfamily A member 3): involved in, IEA
- ABCB11 (ATP binding cassette subfamily B member 11): involved in, IEA
- ABCC2 (ATP binding cassette subfamily C member 2): involved in, IEA

Further genes annotated to more specific terms (6):
OSCP1, RALBP1, SLC17A3, SLC47A1, SLC47A2, SLC67A1
